Organism: Xenopus laevis
Source: Alliance of Genome Resources disease annotations
Evidence codes: IEA electronic annotation

Associated genes (1):
- idh3b.S (isocitrate dehydrogenase (NAD(+)) 3 beta S homeolog): implicated via orthology, IEA based on IDH3B (Hsa)

Disease: retinitis pigmentosa 46
A retinitis pigmentosa that has material basis in mutation in the IDH3B gene on chromosome 20p13.
Identifier: DOID:0110409
Synonyms: autosomal recessive retinitis pigmentosa, IDH3B-related; IDH3B-RELATED CONDITION; IDH3B-RELATED DISORDERS; RP46
Parent terms: is a retinitis pigmentosa
